Foot pain
Homo sapiens, Human Phenotype Ontology gene annotations

An unpleasant sensation characterized by physical discomfort (such as pricking, throbbing, or aching) localized to the foot.

Identifier: HP:0025238
Parent terms: is a Lower limb pain

Genes with this phenotype in their diseases (6):
- COL9A2 (collagen type IX alpha 2 chain): epiphyseal dysplasia, multiple, 2 (OMIM:600204, 1/4)
- FLNA (filamin A): Melnick-Needles syndrome (OMIM:309350, 1/1)
- HSPB8 (heat shock protein family B (small) member 8): myopathy, myofibrillar, 13, with rimmed vacuoles (OMIM:621078, 1/1)
- KRT14 (keratin 14): Localized epidermolysis bullosa simplex (ORPHA:79400, very frequent)
- KRT5 (keratin 5): Localized epidermolysis bullosa simplex (ORPHA:79400, very frequent)
- MFN2 (mitofusin 2): Autosomal dominant Charcot-Marie-Tooth disease type 2A2 (ORPHA:99947, frequent)
